Phenotype: increased susceptibility to Retroviridae infection induced morbidity/mortality
Species: Mus musculus
Database: Mouse Genome Informatics, Mammalian Phenotype annotations of single-gene genotypes
Description: increased likelihood that an organism will display the expected moribund state caused by a Retroviridae infection or from components of or toxins produced by a virus from this Family
Identifier: MP:0031038
Synonyms: decreased resistance to Retroviridae infection induced morbidity/mortality; increased sensitivity to Retroviridae infection induced morbidity/mortality
Parent terms: is a increased susceptibility to Retroviridae infection; is a increased susceptibility to Ortervirales infection induced morbidity/mortality

Genes whose perturbation gives this phenotype (1):
- Cxcr4 (C-X-C motif chemokine receptor 4): Cxcr4<tm1Qma>/Cxcr4<tm1Qma> PMID:16841089
